# Genes shared from pedigree1

Organism: Homo sapiens
Source: Enrichr library Enrichr Users Contributed Lists 2020
Set type: gene lists contributed by users
Resource: https://maayanlab.cloud/Enrichr

Genes (157):
FBXO47, DSG4, EIF2B5, SRSF11, WDFY4, CAMK2N2, CCDC138, PARL, DVL3, FLNB, PSMB3, RNF182, ECE2, TCAP, NPAS2, PDE12, KLHL6, FAM170B, MED1, CRISPLD1, AP2M1, AFF1, ARF4, ARHGAP23, RANBP2,
CDK12, PLXDC1, STAC2, ZPBP2, UCHL3, MAPK10, DSG1, B4GALT6, LMO7, IKZF3, CYP24A1, SLC5A7, FBXL20, VWA5B2, CD83, MLLT6, LRRC18, RFX8, COMMD6, CNOT11, ERBB2, PCSK1, VRK2, PCGF2, DSC1,
ZBTB14, MIR186, ALG3, ABHD6, CTH, LRRC3C, AVL9, HTR1A, NEGR1, DNAH12, RP9, HNF4G, DUSP10, GSDMA, NFIB, FKBP9, FAM131A, CHRD, SGCZ, EDAR, RPL31, ASB14, CWC25, SH3RF3, MAP6D1,
EIF4G1, GDAP1, CREG2, TBC1D8, PIP4K2B, HESX1, DSG2, PPP1R1B, TBC1D4, CLCN2, NT5C3A, ERAP1, ARHGAP22, ABCC5, ARHGEF3, IL17RD, RPL19, PGAP3, RNF180, DSG3, SULT1C2, PTPN13, PSMD2, GRB7, FANCL,
LIMS1, RNF149, DENND6A, MIR383, LSM5, ARHGAP24, SLC10A6, TCL1A, VSTM4, FREM1, PI15, GCC2, PTGER3, DNASE1L3, ANKRD13C, NEUROD2, MIEN1, ARL5C, RGS7BP, TCL1B, ZRANB2, SULT1C4, KLHL24, DOK5, LRRC40,
ZDHHC21, ORMDL3, PDCL3, PNMT, DRGX, THPO, LASP1, KLHL29, PFDN4, RPL23, PTPRG, STARD3, LRRC7, JPH1, SULT1C3, TTR, CER1, SRCIN1, ABCF3, MIR1224, DSC2, CACNB1, CAST, APPL1, KBTBD2,
BBS9, CISD3, YEATS2, SLMAP, POLR2H, PDE1C, TUNAR
